Organism: Homo sapiens
Source: Harmonizome dataset Reactome Pathways 2014
Set type: pathway

Genes (111):
- ABCA1 (ATP binding cassette subfamily A member 1)
- ABCB4 (ATP binding cassette subfamily B member 4)
- ACADM (acyl-CoA dehydrogenase medium chain)
- ACOX1 (acyl-CoA oxidase 1)
- ACSL1 (acyl-CoA synthetase long chain family member 1)
- AGT (angiotensinogen)
- ALAS1 (5'-aminolevulinate synthase 1)
- ANGPTL4 (angiopoietin like 4)
- ANKRD1 (ankyrin repeat domain 1)
- APOA1 (apolipoprotein A1)
- APOA2 (apolipoprotein A2)
- APOA5 (apolipoprotein A5)
- BMAL1 (basic helix-loop-helix ARNT like 1)
- CARM1 (coactivator associated arginine methyltransferase 1)
- CCN2 (cellular communication network factor 2)
- CCNC (cyclin C)
- CD36 (CD36 molecule (CD36 blood group))
- CDK19 (cyclin dependent kinase 19)
- CDK8 (cyclin dependent kinase 8)
- CHD9 (chromodomain helicase DNA binding protein 9)
- CLOCK (clock circadian regulator)
- CPT1A (carnitine palmitoyltransferase 1A)
- CPT2 (carnitine palmitoyltransferase 2)
- CREBBP (CREB binding lysine acetyltransferase)
- CYP1A1 (cytochrome P450 family 1 subfamily A member 1)
- CYP4A11 (cytochrome P450 family 4 subfamily A member 11)
- CYP7A1 (cytochrome P450 family 7 subfamily A member 1)
- EP300 (EP300 lysine acetyltransferase)
- ESRRA (estrogen related receptor alpha)
- FABP1 (fatty acid binding protein 1)
- FADS1 (fatty acid desaturase 1)
- FDFT1 (farnesyl-diphosphate farnesyltransferase 1)
- FHL2 (four and a half LIM domains 2)
- G0S2 (G0/G1 switch 2)
- GLIPR1 (GLI pathogenesis related 1)
- GRHL1 (grainyhead like transcription factor 1)
- HDAC3 (histone deacetylase 3)
- HELZ2 (helicase with zinc finger 2)
- HMGCR (3-hydroxy-3-methylglutaryl-CoA reductase)
- HMGCS1 (3-hydroxy-3-methylglutaryl-CoA synthase 1)
- HMGCS2 (3-hydroxy-3-methylglutaryl-CoA synthase 2)
- ME1 (malic enzyme 1)
- MED1 (mediator complex subunit 1)
- MED10 (mediator complex subunit 10)
- MED11 (mediator complex subunit 11)
- MED12 (mediator complex subunit 12)
- MED13 (mediator complex subunit 13)
- MED13L (mediator complex subunit 13L)
- MED14 (mediator complex subunit 14)
- MED15 (mediator complex subunit 15)
- MED16 (mediator complex subunit 16)
- MED17 (mediator complex subunit 17)
- MED18 (mediator complex subunit 18)
- MED19 (mediator complex subunit 19)
- MED20 (mediator complex subunit 20)
- MED21 (mediator complex subunit 21)
- MED22 (mediator complex subunit 22)
- MED23 (mediator complex subunit 23)
- MED24 (mediator complex subunit 24)
- MED25 (mediator complex subunit 25)
- MED26 (mediator complex subunit 26)
- MED27 (mediator complex subunit 27)
- MED29 (mediator complex subunit 29)
- MED30 (mediator complex subunit 30)
- MED31 (mediator complex subunit 31)
- MED4 (mediator complex subunit 4)
- MED6 (mediator complex subunit 6)
- MED7 (mediator complex subunit 7)
- MED8 (mediator complex subunit 8)
- MED9 (mediator complex subunit 9)
- NCOA1 (nuclear receptor coactivator 1)
- NCOA2 (nuclear receptor coactivator 2)
- NCOA3 (nuclear receptor coactivator 3)
- NCOA6 (nuclear receptor coactivator 6)
- NCOR1 (nuclear receptor corepressor 1)
- NFYA (nuclear transcription factor Y subunit alpha)
- NFYB (nuclear transcription factor Y subunit beta)
- NFYC (nuclear transcription factor Y subunit gamma)
- NPAS2 (neuronal PAS domain protein 2)
- NR1D1 (nuclear receptor subfamily 1 group D member 1)
- NR1H4 (nuclear receptor subfamily 1 group H member 4)
- NRF1 (nuclear respiratory factor 1)
- PEX11A (peroxisomal biogenesis factor 11 alpha)
- PLIN2 (perilipin 2)
- PPARA (peroxisome proliferator activated receptor alpha)
- PPARG (peroxisome proliferator activated receptor gamma)
- PPARGC1A (PPARG coactivator 1 alpha)
- PPARGC1B (PPARG coactivator 1 beta)
- RGL1 (ral guanine nucleotide dissociation stimulator like 1)
- RORA (RAR related orphan receptor A)
- RXRA (retinoid X receptor alpha)
- SLC27A1 (solute carrier family 27 member 1)
- SMARCD3 (SWI/SNF related BAF chromatin remodeling complex subunit D3)
- SP1 (Sp1 transcription factor)
- SREBF1 (sterol regulatory element binding transcription factor 1)
- SREBF2 (sterol regulatory element binding transcription factor 2)
- SULT2A1 (sulfotransferase family 2A member 1)
- TBL1X (transducin beta like 1 X-linked)
- TBL1XR1 (TBL1X/Y related 1)
- TEAD1 (TEA domain transcription factor 1)
- TEAD2 (TEA domain transcription factor 2)
- TEAD3 (TEA domain transcription factor 3)
- TEAD4 (TEA domain transcription factor 4)
- TGS1 (trimethylguanosine synthase 1)
- TIAM2 (TIAM Rac1 associated GEF 2)
- TNFRSF21 (TNF receptor superfamily member 21)
- TRIB3 (tribbles pseudokinase 3)
- TXNRD1 (thioredoxin reductase 1)
- UGT1A9 (UDP glucuronosyltransferase family 1 member A9)
- WWTR1 (WW domain containing transcription regulator 1)
- YAP1 (Yes1 associated transcriptional regulator)

Gene set: PPARA activates gene expression
Link: http://www.reactome.org/PathwayBrowser/#/R-HSA-1989781
